# KMT5B

Organism: Homo sapiens
Source: miEAA, miRTarBase mature

microRNAs (23):
- hsa-miR-106a-5p
- hsa-miR-106b-5p
- hsa-miR-128-3p
- hsa-miR-130b-3p
- hsa-miR-17-5p
- hsa-miR-19b-3p
- hsa-miR-20a-5p
- hsa-miR-20b-5p
- hsa-miR-21-3p
- hsa-miR-27a-3p
- hsa-miR-32-5p
- hsa-miR-3609
- hsa-miR-4796-3p
- hsa-miR-502-5p
- hsa-miR-519d-3p
- hsa-miR-526b-3p
- hsa-miR-548ah-5p
- hsa-miR-5585-3p
- hsa-miR-590-3p
- hsa-miR-889-3p
- hsa-miR-92a-3p
- hsa-miR-92b-3p
- hsa-miR-93-5p
